ZDHHC9 (Homo sapiens): relations recorded in MSigDB transcription factor motif sets

ZDHHC9 has its expression controlled by ONECUT1; RUNX2; SOX9.